FZD10 (Homo sapiens): relations recorded in MSigDB transcription factor motif sets

FZD10 has its expression controlled by ELF1; FOXF2; FOXJ1; GTF2A1; GTF2A2; LEF1; LHX3; MAZ; PAX2; VSX1.